Compound: PD231079
Species: Homo sapiens
Database: Probes & Drugs

Targets (4):
- ALDH1A1 (aldehyde dehydrogenase 1 family member A1): biochemical pActivity 4.6
- AMPC: biochemical pActivity 5.5
- HIF1A (hypoxia inducible factor 1 subunit alpha): biochemical pActivity 4.9
- RORC (RAR related orphan receptor C): biochemical pActivity 6.1
